# PMC7997806-41397 2020 194 MOESM2 ESM.xlsx-MAGMA GENE SBP AA-GENE TEAD1

Organism: Homo sapiens
Source: Enrichr library Rummagene transcription factors
Set type: gene sets mined from supplementary tables of open-access papers
Resource: https://rummagene.com/

Genes (950):
A1CF, ABCC1, ABCC4, ABCC6, ABCC8, ABCG1, ABLIM1, ABLIM2, ABR, ACD, ACOT12, ACOXL, ACSL6, ACSS3, ADAM12, ADAMTS12, ADAMTS2, ADAMTS9, ADARB2, ADCY2, ADCY5, ADCY9, ADGB, ADGRA3, ADGRF4,
ADGRG5, ADGRL2, ADGRV1, AEBP2, AGAP1, AGBL4, AGR3, AIFM2, AIG1, AKAP12, AKAP6, ALK, ALPK2, AMPH, ANGPT1, ANGPT4, ANK2, ANK3, ANKFN1, ANKRD26, ANKRD44, ANKRD6, ANKS1B, ANKS3, ANKUB1,
ANO1, ANO2, ANO4, ANXA6, APBA1, APOLD1, ARHGAP15, ARHGAP44, ARHGAP8, ARHGEF10, ARHGEF28, ARHGEF3, ARID3A, ARID5B, ARL15, ASIC2, ASS1, ASTN2, ATF7IP2, ATP10A, ATP2B2, ATP8B1, ATXN1, ATXN7L1, AUTS2,
B4GALNT3, BANK1, BCAS3, BCL2, BCL2L14, BCL9, BCO1, BICD1, BMPER, BNC2, BRINP3, C3, CA10, CA5A, CAB39L, CACHD1, CACNA1A, CACNA1C, CACNA2D1, CACNA2D3, CACNA2D4, CACNB2, CACNB4, CACNG2, CACNG7,
CADPS2, CAMK1D, CAMK2D, CAMKMT, CAMTA1, CAP2, CARMIL1, CASZ1, CATSPERB, CATSPERE, CATSPERT, CCBE1, CCDC148, CCDC170, CCDC178, CCDC3, CCDC91, CCSER1, CD96, CDCA7L, CDH12, CDH13, CDH23, CDH4, CDK15,
CDKAL1, CDR2, CDYL, CDYL2, CELF4, CEP112, CEP128, CEP152, CEPT1, CFHR1, CFHR2, CGNL1, CHD2, CHL1, CHMP3, CHODL, CHRDL2, CHRM2, CHST11, CHURC1-FNTB, CIRSR, CLNK, CLSTN2, CLYBL, CMIP,
CMSS1, CNBD1, CNKSR3, CNTN1, CNTN3, CNTN4, CNTN5, CNTN6, CNTNAP2, COBL, COL13A1, COL14A1, COL22A1, COL23A1, COL25A1, COL28A1, COL4A1, COL4A2, COL4A3, COL5A1, COLEC12, COMMD10, COTL1, CPLX2, CPNE2,
CPNE4, CPNE5, CPPED1, CPVL, CPXM2, CREB5, CRHR1, CRMP1, CROCC, CRYL1, CSGALNACT1, CSMD1, CSMD2, CSMD3, CTBP2, CTCF, CTIF, CTNNA2, CTNNA3, CTNND2, CUBN, CYLD, CYTH3, DAB1, DACT2,
DCC, DCHS2, DCLK2, DENND1A, DENND2B, DGKB, DGKG, DGLUCY, DHCR24, DISC1, DISP1, DISP3, DKK2, DLC1, DLG2, DLGAP1, DLGAP2, DMGDH, DMXL1, DNAAF1, DNAH11, DNAH17, DNAH2, DNAJC6, DNER,
DNM3, DOCK1, DOCK2, DOCK5, DOCK8, DOCK9, DPF3, DPP10, DPP6, DPY19L4, DPYD, DSCAM, DTNA, DTNB, DTWD2, DYNC1I1, DYSF, E2F3, ECT2L, EDAR, EDIL3, EEF2K, EGFR, EGLN3, EIF2B5,
ELK3, ELMO1, EMID1, EMILIN2, EML1, EML6, EMP2, ENKD1, ENOX1, ENTREP2, EPB41L3, EPDR1, EPHA3, EPHA6, EPHB1, EPSTI1, ERBB4, ERC2, ERG, ERGIC1, ESR1, ESRRB, ESRRG, ETV6, EVC,
EVL, EXOC2, EXOC6, EXOC6B, EYA2, F13A1, FAM107B, FAM135B, FAM149A, FAM174B, FAM234A, FAM81A, FARP1, FARS2, FAT3, FBXL17, FBXW7, FECH, FER, FGD5, FGF12, FGF14, FGFR2, FHIT, FHOD3,
FIP1L1, FLT3, FMN1, FMN2, FNBP1, FNDC3B, FNTB, FOXN3, FOXP1, FOXP2, FPGT-TNNI3K, FPR1, FPR2, FPR3, FREM1, FRMD3, FRMD4A, FRMD4B, FRMD6, FSIP1, FTO, FUT8, FXN, GABRA2, GABRA4,
GABRA5, GABRB3, GABRG3, GAD2, GALC, GALNT14, GALNT17, GALNT18, GAREM1, GAS7, GC, GCFC2, GCNT2, GDI2, GFOD1, GLDC, GLI2, GLIS3, GLRA1, GLT1D1, GMDS, GNA14, GNGT1, GOPC, GPC5,
GPC6, GPM6A, GPR39, GPRIN3, GRAMD1B, GRB10, GREB1, GRHL2, GRID1, GRID2, GRIK4, GRIN2B, GRM5, GRM7, GTF2IRD1, HBE1, HDAC9, HDDC2, HECW1, HECW2, HHAT, HOMER1, HPCAL1, HRH3, HS3ST2,
HS3ST4, HSF2BP, ICA1, IGF1R, IGFBP7, INPP4B, INSR, IQGAP2, IQSEC1, IRAG1, IRF8, ITGB2, ITK, ITPR1, ITPR2, JAKMIP1, JAKMIP3, JAZF1, KANK1, KANK4, KAZN, KCNAB1, KCNAB2, KCND3, KCNH1,
KCNH5, KCNIP4, KCNJ6, KCNK10, KCNK13, KCNMA1, KCNQ1, KCNQ3, KCNQ5, KDM2B, KDM4B, KDM4C, KHDRBS3, KIAA0232, KIAA1217, KIAA1549, KIAA1549L, KIF13A, KIF26A, KIF26B, KIF6, KIRREL3, KLF12, KLHL29, KSR1,
KSR2, LAMA1, LAPTM5, LARGE1, LDLRAD3, LDLRAD4, LEPR, LHFPL2, LHFPL3, LHFPL6, LIMS2, LINC02210-CRHR1, LINGO1, LINGO2, LMF1, LMOD3, LMTK1, LMX1A, LNX1, LONRF2, LPAR3, LRMDA, LRP1B, LRRC4C, LRRFIP1,
LRRFIP2, LRRK2, LRRTM4, LSAMP, LTBP1, LUC7L, LYPD6B, LYRM2, MACROD2, MAGI1, MAGI2, MALRD1, MAML3, MAPK10, MARCHF1, MAST2, MAST4, MBP, MCC, MCF2L, MCPH1, MCTP1, MED12L, MED23, MEGF11,
MELTF, MET, MGAM, MGAM2, MGAT5, MGRN1, MICAL3, MIPEP, MMP2, MOB3B, MPPED1, MRPL10, MRPS22, MS4A15, MSR1, MSRA, MTAP, MTG2, MUC16, MUC4, MYO10, MYO16, MYO18B, MYO1D, MYO1E,
MYO3B, MYO5A, MYO5B, MYOCD, MYOM1, MYOM2, MYRFL, MYT1L, NAALADL2, NALCN, NALF1, NAV2, NCALD, NCAM2, NCEH1, NCKAP5, NCMAP, NCOR2, NEBL, NECAB2, NEDD4L, NEDD9, NEK10, NELL1, NETO1,
NFATC2, NFIA, NFIB, NIN, NKAIN2, NKAIN3, NLRC5, NLRP2, NLRP7, NOS1, NOX4, NPAS3, NPFFR1, NPRL3, NR1H4, NR3C2, NRG1, NRG3, NRP2, NRXN1, NRXN3, NT5DC1, NTM, NTN4, NTRK1,
NTRK2, NTRK3, NUGGC, NUTF2, NWD1, NWD2, NXN, NXPH1, NYAP2, OPCML, OSBPL10, OSBPL3, OSBPL6, OSTM1, OTOF, OXR1, P3H2, PACRG, PACSIN1, PAK5, PALLD, PAPPA, PAPPA2, PARD3B, PATJ,
PBX1, PCBP2, PCCA, PCDH15, PCDH7, PCLO, PCSK5, PCSK6, PCSK9, PDE10A, PDE11A, PDE1C, PDE3A, PDE4B, PDE4D, PDE6A, PDE7B, PDGFD, PDLIM5, PDSS2, PDZD2, PEBP4, PFKFB3, PHACTR3, PHLDB2,
PID1, PIP5K1B, PIPOX, PITPNC1, PITX2, PKNOX2, PLA2G4C, PLAUR, PLCB1, PLCG2, PLCH2, PLCL1, PLCXD3, PLD5, PLEKHA6, PLEKHD1, PLSCR5, PLXDC2, PLXNA2, PLXNA4, PLXNC1, PMF1, PMF1-BGLAP, PPFIBP1, PPM1H,
PPM1L, PPP2R2C, PPP4R4, PRDM10, PRDM15, PRDM16, PRICKLE1, PRICKLE2, PRKAG2, PRKCA, PRKCB, PRKCE, PRKCH, PRKCZ, PRKD1, PRKG1, PRKN, PRMT8, PRPSAP1, PSD3, PSKH1, PSMG2, PSMG4, PTH2R, PTPDC1,
PTPN14, PTPRD, PTPRG, PTPRK, PTPRM, PTPRN2, PTPRS, PTPRT, PWWP3A, QRICH2, RAB11FIP3, RAB11FIP4, RAB39A, RAD18, RAD51B, RANBP10, RANBP2, RANBP3L, RAP1GAP2, RAPGEF4, RASA3, RASGEF1C, RASGRF1, RASGRP3, RBFOX1,
RBFOX3, RBM20, RBMS3, RBPJ, RCN1, RCSD1, REEP1, RELN, RETREG1, RGL1, RGMA, RGS12, RGS7, RIGI, RILPL2, RIMBP2, RMND5A, RND3, RNF103, RNF103-CHMP3, RNF213, RNF220, ROBO2, RORA, RPH3A,
RPH3AL, RPS6KA2, RRAGC, RRP1B, RSU1, RTN1, RTN4, RTN4RL1, RUNX1, RUNX2, RXRA, RYR2, RYR3, SAMD12, SAMD4A, SAMD5, SASH1, SCFD2, SCIN, SCMH1, SCN5A, SCUBE1, SDCCAG8, SDK1, SDK2,
SEC14L5, SEC23A, SEMA3A, SEMA5A, SEMA6D, SERINC2, SERINC5, SF3B1, SFMBT2, SGCD, SGCZ, SGK1, SGSM1, SH3GL2, SH3GL3, SH3PXD2A, SH3PXD2B, SHANK2, SHISA6, SHISA9, SHPK, SIDT1, SIPA1L2, SKP2, SLC14A2,
SLC17A8, SLC17A9, SLC1A2, SLC1A3, SLC22A23, SLC24A4, SLC25A21, SLC27A5, SLC2A14, SLC2A3, SLC35F1, SLC35F2, SLC35F4, SLC38A8, SLC39A11, SLC41A1, SLC44A3, SLC45A2, SLC7A8, SLC8A1, SLC9A3, SLCO2B1, SLCO3A1, SLIT1, SLIT3,
SMCHD1, SMOC1, SMYD3, SNRPN, SNTG2, SNURF, SNX29, SNX29P2, SORBS1, SORBS2, SORCS1, SORCS2, SOX5, SOX6, SPAG16, SPATA13, SPIRE1, SPNS3, SPOCK1, SPOCK3, SPTBN1, SRGAP3, SSUH2, ST3GAL1, ST6GALNAC3,
ST6GALNAC5, ST8SIA1, STAB2, STEAP1, STEAP1B, STIM2, STK10, STK32A, STK32B, STK39, STX8, SUGCT, SUMF1, SUSD1, SV2B, SV2C, SVOPL, SYCP2L, SYN3, SYNE1, SYNPR, SYT17, TAFA1, TAFA2, TAFA4,
TAFA5, TBC1D22A, TBC1D4, TBC1D5, TBCA, TCERG1L, TCF4, TCF7L1, TEAD1, TEK, TENM2, TENM3, TENM4, TEX36, TFDP2, TG, TGFBR2, THRB, THSD4, THSD7A, THSD7B, TIAM1, TJP1, TLE2, TLN2,
TMC1, TMEM108, TMEM132B, TMEM132C, TMEM132D, TMEM135, TMEM150C, TMEM156, TMEM179, TMEM232, TMEM45B, TMEM64, TMOD2, TMTC1, TMTC2, TNFRSF10A, TNFRSF10B, TNFRSF10C, TNFRSF10D, TNIK, TNNI3K, TNR, TNS3, TOGARAM2, TOX,
TOX3, TP63, TPD52, TPD52L1, TPK1, TPRG1, TRAPPC9, TRIO, TRPM3, TSHZ2, TSPAN18, TSPAN8, TSPAN9, TTBK1, TTC23, TTC28, TTC5, TTC7B, TUBB3, TUSC3, TXNRD2, ULK4, UMAD1, UMODL1, UNC13C,
UNC5C, UPK3B, USH2A, USP10, UST, UTRN, UVRAG, VAV1, VAV2, VAV3, VEPH1, VPS13B, VRK1, VTI1A, VWC2, VWC2L, WDFY4, WDR49, WDR59, WDR64, WDR72, WNK2, WNT7B, WSCD1, WWOX,
WWP2, WWTR1, XKR4, XYLT1, ZBTB16, ZBTB20, ZBTB7C, ZCCHC14, ZDHHC11, ZDHHC11B, ZFP64, ZFPM2, ZMIZ1, ZNF236, ZNF251, ZNF385B, ZNF423, ZNF521, ZNF582, ZNF880, ZSCAN5A, ZSCAN5B, ZSCAN5C, ZSCAN5DP, ZSWIM9

Study: PMC7997806
